thiamine triphosphate phosphatase activity
Homo sapiens, Gene Ontology annotations

Catalysis of the reaction: H2O + thiamine triphosphate = thiamine diphosphate + H+ + phosphate.

Identifier: GO:0050333
Parent terms: is a pyrophosphatase activity
Aspect: molecular function
Evidence codes: IBA biological aspect of ancestor; IDA direct assay; IEA electronic annotation

Genes annotated directly (1):
- THTPA (thiamine triphosphatase): enables, IDA PMID:11827967; IEA; IBA
